microRNA set: regulation of T cell mediated immune response to tumor cell (GO:0002840)
Species: Mus musculus
Database: miEAA, GO Annotations indirect mature

microRNAs (6):
mmu-miR-142a-3p, mmu-miR-212-3p, mmu-miR-216a-5p, mmu-miR-216b-5p, mmu-miR-290a-5p, mmu-miR-292a-5p
